# anterograde synaptic vesicle transport

Organism: Homo sapiens
Source: Harmonizome dataset GO Biological Process Annotations
Set type: biological process
Association: gene-biological process associations from curated gene annotations
Measurement: association by literature curation

The directed movement of substances in synaptic membrane-bounded vesicles within the neuron, along the cytoskeleton, away from the neuronal cell body. (Gene Ontology, GO_0048490)

Genes (15):
- BLOC1S5 (biogenesis of lysosomal organelles complex 1 subunit 5)
- AP3D1 (adaptor related protein complex 3 subunit delta 1)
- AP3S2 (adaptor related protein complex 3 subunit sigma 2)
- SNAPIN (SNAP associated protein)
- AP3B2 (adaptor related protein complex 3 subunit beta 2)
- BLOC1S4 (biogenesis of lysosomal organelles complex 1 subunit 4)
- BLOC1S1 (biogenesis of lysosomal organelles complex 1 subunit 1)
- BLOC1S3 (biogenesis of lysosomal organelles complex 1 subunit 3)
- AP3M2 (adaptor related protein complex 3 subunit mu 2)
- AP3B1 (adaptor related protein complex 3 subunit beta 1)
- AP3S1 (adaptor related protein complex 3 subunit sigma 1)
- BLOC1S2 (biogenesis of lysosomal organelles complex 1 subunit 2)
- BLOC1S6 (biogenesis of lysosomal organelles complex 1 subunit 6)
- AP3M1 (adaptor related protein complex 3 subunit mu 1)
- DTNBP1 (dystrobrevin binding protein 1)

Link: http://amigo.geneontology.org/amigo/term/GO:0048490
